regulation of regulatory ncRNA processing
Macaca mulatta, Gene Ontology annotations

Any process that modulates the frequency, rate or extent of regulatory non-coding RNA processing.

Identifier: GO:0070920
Synonyms: regulation of gene silencing by RNA, production of guide RNA; regulation of gene silencing by RNA, production of small RNA
Parent terms: is a regulation of gene silencing by regulatory ncRNA; is a regulation of primary metabolic process
Regulates: regulates regulatory ncRNA processing
Child terms with annotated genes: regulation of siRNA processing (1); regulation of miRNA processing (8)
Aspect: biological process
Evidence codes: IBA biological aspect of ancestor

Genes annotated directly (3):
- A0A5F7ZI87: involved in, IBA
- TARBP2 (TARBP2 subunit of RISC loading complex): involved in, IBA
- PRKRA (protein activator of interferon induced protein kinase EIF2AK2): involved in, IBA

Further genes annotated to more specific terms (7):
STAT3, LIN28B, ZC3H10, TRUB1, BMP4, DGCR8, TGFB1
